Gene list: mki67
Organism: Homo sapiens
Source: Harmonizome dataset GeneRIF Biological Term Annotations
Set type: biological term
Association: gene-biological term associations from literature-supported statements describing functions of genes
Measurement: association by literature curation
marker of proliferation Ki-67. This gene encodes a nuclear protein that is associated with and may be necessary for cellular proliferation. Alternatively spliced transcript variants have been described. A related pseudogene exists on chromosome X. [provided by RefSeq, Mar 2009] (NCBI Entrez Gene Database, 4288)

Genes (7):
- MKI67 (marker of proliferation Ki-67)
- CCND1 (cyclin D1)
- MIR519D (microRNA 519d)
- TOP2A (DNA topoisomerase II alpha)
- E2F1 (E2F transcription factor 1)
- BCL2 (BCL2 apoptosis regulator)
- CDK1 (cyclin dependent kinase 1)
